# night blindness

Organism: Caenorhabditis elegans
Source: Alliance of Genome Resources disease annotations
Evidence codes: IEA electronic annotation

A retinal disease that is characterized by difficulty or the inability to see in relatively low light.

Associated genes (5):
- dhs-16 (3beta-hydroxysteroid dehydrogenase dhs-16): implicated via orthology, IEA based on RDH5 (Hsa)
- dhs-2 (17-beta-hydroxysteroid dehydrogenase type 6): implicated via orthology, IEA based on RDH5 (Hsa)
- gpa-16 (Guanine nucleotide-binding protein alpha-16 subunit): implicated via orthology, IEA based on GNAT1 (Hsa)
- gpa-4 (Guanine nucleotide-binding protein alpha-4 subunit): implicated via orthology, IEA based on GNAT1 (Hsa)
- grk-1 (G protein-coupled receptor kinase 1): implicated via orthology, IEA based on GRK1 (Hsa)

Further genes annotated to more specific terms (24):
gcy-2 gtl-1 mgl-3 ocr-1 cal-5 odr-1 osm-9 gpr-158 egl-19 gcy-20 ncx-5 gcy-14 ncx-4 gcy-27 gon-2 ocr-2 ocr-4 gpb-1 arr-1 sro-1 gcy-3 gtl-2 gcy-22 gcy-1

Identifier: DOID:8499
Synonyms: nyctalopia
Parent terms: is a retinal disease; is a Vision Disorders
Child terms with annotated genes: hereditary night blindness (27)
